# COV362

Organism: Homo sapiens
Source: Harmonizome dataset DepMap CRISPR Gene Dependency
Set type: cell line
Association: gene-cell line associations by sensitivity of cell line to gene knockdown
Measurement: relative cell proliferation

cell line derived from ovary (Cancer Cell Line Encyclopedia)

Genes (272):
SLC16A2, TBX22, SYT13, HOXD3, ADGRB1, CD14, RTL3, PGLYRP4, CST9, OR4C13, AP2A2, SLC68A1, ZDHHC17, RP1, UPRT, FAM76B, ZNF536, SPIN4, OR6V1, LY75, APBB1IP, RTP1, ZC3H12B, GRM5, MCC,
MYH15, P4HA3, COL4A4, EDA2R, KIF5B, CHRNA5, PGPEP1, DND1, PLSCR4, CCL26, SCARA5, INPP5A, CTSF, MACROD1, SLC18A2, CXCL5, AP2A1, LY6G5C, UPB1, THEM6, IFI27, IL18BP, WDR88, PTH, APOOL,
OR4C3, BPHL, TCHHL1, NALF2, IFT70B, GSTP1, OTUD7A, P2RY6, TM9SF3, ZC4H2, ARAP1, CUX2, DENND11, TLX1, CDKN2C, LRP2, PWWP2B, AKR1D1, PRELID3A, CHI3L2, CHMP1A, CLDN8, NEMP2, MAP1B, ABCB11,
AP2B1, PAK1, MFAP4, CCDC81, ATP6V0A2, SKOR2, SLC13A4, ZKSCAN7, DSC3, POF1B, IGFL2, ARID3B, GPX7, ZNF850, GPC2, APMAP, KRABD1, SEC23A, C8orf33, SMAP1, NAXE, OR10G7, HTR3A, EPOR, ARHGEF9,
DGAT2L6, SMAD1, LCN9, BABAM1, EVA1A, DST, GUCY1A2, FFAR2, THEM5, ITGAM, TPM4, TMEM176A, ARID3C, RPS6KA6, NCR3LG1, OTC, C12orf56, MYF5, CD93, ANKH, SLC36A4, CLDN9, RASEF, OR4M1, KRTAP3-3,
HMGN3, LYLDT1, TESPA1, S100A11, FBXO3, SP5, ZNF599, PI4K2A, BCAN, ALDH3B2, PPP4R1, VSIG4, AMDHD1, ZNF30, SNX20, EGLN1, ADAM12, EPG5, DYNLT3, SCNN1B, CDHR3, LRP4, KDM4D, ATG101, MYO7A,
RPA4, ZNF367, HLA-B, ID4, MAS1, MEX3C, ZNF419, VPS37C, NRBP2, FUS, DXO, FAAP20, ZNF566, CSRP2, OTOS, TSPO2, TMEM14C, RGS9BP, FOLH1, PPME1, CFAP141, FANCF, AKR7A3, IHO1, TSPAN11,
ADCK5, HTN1, EPSTI1, DCLK3, RPS6KA5, ASF1B, OR10H5, NEXMIF, FCHSD2, USF2, AXIN1, CRYBB3, CEP89, OCSTAMP, CCDC13, SYNDIG1L, HCRTR1, POLE3, CFDP1, FANCM, JUND, PLPP3, STMN2, TXNDC8, GGTLC1,
DUSP22, C19orf67, INKA2, KRTAP19-3, COMMD9, LRRC4C, DMKN, TSTD1, DIXDC1, STX1B, UCP3, OSGEPL1, FAAP24, GZMH, SCRN3, IER2, RNASE7, GPR151, TIAM2, FXYD3, OR6K2, CGA, DACH2, TMEM174, POLE4,
STK31, ALMS1, TMEM147, ALKBH3, RABEP1, DACT2, H2BC26, LRRC47, NECAP2, VASH2, GABRA5, PDE2A, HELT, SNURF, ALDH18A1, RFTN2, DDO, FCGR3A, PHC1, USP40, BOD1L2, GIMAP8, DTD1, ZBTB49, CYLC1,
ASB12, UTF1, BSN, TACC1, PLEKHB1, GNRHR, FAM124A, CBLN1, NENF, PRDM5, STARD8, CASP14, LAPTM4B, FGFBP2, SLC37A3, BBC3, CNGB1, NFATC2IP, SLC14A2, EHHADH, KCTD15, WDR83OS

Link: https://depmap.org/portal/cell_line/ACH-000278
